# animal organ development (GO:0048513)

Organism: Mus musculus
Source: miEAA, GO Annotations indirect mature

microRNAs (51):
mmu-miR-694, mmu-miR-133a-3p, mmu-miR-875-3p, mmu-miR-320-3p, mmu-miR-434-3p, mmu-miR-343, mmu-miR-329-3p, mmu-miR-340-5p, mmu-miR-466f-3p, mmu-miR-758-3p, mmu-miR-3473c, mmu-miR-467g, mmu-miR-29c-3p, mmu-miR-680, mmu-miR-200c-3p, mmu-miR-466a-3p, mmu-miR-135a-5p, mmu-miR-30e-5p, mmu-miR-136-5p, mmu-miR-141-3p, mmu-miR-669f-3p, mmu-miR-324-3p, mmu-miR-467f, mmu-miR-17-5p, mmu-miR-690,
mmu-miR-543-3p, mmu-miR-185-5p, mmu-miR-703, mmu-miR-1a-3p, mmu-miR-539-3p, mmu-miR-7b-5p, mmu-miR-466d-3p, mmu-miR-203-5p, mmu-miR-669m-3p, mmu-miR-3470a, mmu-miR-466q, mmu-miR-206-3p, mmu-miR-9-5p, mmu-miR-466i-3p, mmu-miR-135b-5p, mmu-miR-335-3p, mmu-miR-21a-5p, mmu-miR-429-3p, mmu-miR-200a-3p, mmu-miR-362-3p, mmu-miR-200b-3p, mmu-miR-466n-3p, mmu-miR-181a-5p, mmu-miR-297b-3p, mmu-miR-381-3p,
mmu-miR-466e-3p
